GO term: acetyl-CoA binding
Species: Sus scrofa
Database: Gene Ontology annotations
Description: Binding to acetyl-CoA, an acyl-CoA having acetyl as its S-acetyl component.
Identifier: GO:1905502
Synonyms: acetyl-coenzyme A binding
Parent terms: is a acyl-CoA binding
Aspect: molecular function
Evidence codes: IBA biological aspect of ancestor; IEA electronic annotation

Genes annotated directly (3):
- NME1 (NME/NM23 nucleoside diphosphate kinase 1): enables, IEA
- HYAL1 (hyaluronidase 1): enables, IBA; IEA
- PANK3 (pantothenate kinase 3): enables, IEA
